# fatty acid transport

Organism: Escherichia coli K-12
Source: Gene Ontology annotations
Aspect: biological process
Evidence codes: IGI genetic interaction; IMP mutant phenotype

The directed movement of fatty acids into, out of or within a cell, or between cells, by means of some agent such as a transporter or pore. Fatty acids are aliphatic monocarboxylic acids liberated from naturally occurring fats and oils by hydrolysis.

Genes annotated directly (3):
- acrA (multidrug efflux pump membrane fusion lipoprotein AcrA): acts upstream of or within, IGI with EcoCyc:EG11704 PMID:7651136
- acrB (multidrug efflux pump RND permease AcrB): involved in, IGI with EcoCyc:EG11703 PMID:7651136
- fadD (long-chain-fatty-acid--CoA ligase): acts upstream of or within, IMP PMID:12034706

Further genes annotated to more specific terms (2):
- putP (proline:Na(+) symporter)
- fadL (long-chain fatty acid outer membrane channel/bacteriophage T2 receptor)

Identifier: GO:0015908
Parent terms: is a lipid transport; is a monocarboxylic acid transport
Child terms with annotated genes: long-chain fatty acid transport (1); short-chain fatty acid transport (1)
